Organism: Sus scrofa
Source: Gene Ontology annotations
Aspect: molecular function
Evidence codes: IBA biological aspect of ancestor; IEA electronic annotation

Genes annotated directly (2):
- SHMT1 (serine hydroxymethyltransferase 1): enables, IEA
- THA1: enables, IBA; IEA

GO term: L-allo-threonine aldolase activity
Catalysis of the reaction: L-allo-threonine = glycine + acetaldehyde.
Identifier: GO:0008732
Synonyms: L-allo-threonine acetaldehyde-lyase activity
Parent terms: is a threonine aldolase activity
